Organism: Homo sapiens
Source: Enrichr library ProteomicsDB 2020
Set type: proteins with high abundance in a cell line or tissue by mass spectrometry
Resource: https://www.proteomicsdb.org/

Genes (598):
ABCC1, ABCD4, ABLIM3, ACAT2, ACOT8, ACTN4, ACTR6, ADAM9, ADAT1, AFAP1L2, AGO3, AGPAT4, AHNAK, AHNAK2, AHR, AHSA1, AKTIP, ALG2, AMMECR1, AMOTL1, AMZ2, ANK2, ANKIB1, ANO10, AP4M1,
AP5M1, AP5Z1, APBB1, APBB2, APMAP, ARB2A, ARF6, ARHGAP12, ARHGAP23, ARHGAP29, ARHGAP31, ARHGAP35, ARHGAP39, ARHGEF10, ARHGEF17, ARL4C, ARSL, ATAD3A, ATL3, ATOX1, ATP13A3, ATP1B3, ATP2B4, ATP6AP2, ATP7A,
ATP8B1, ATP9A, AXL, B2M, B3GLCT, B4GALT7, BAG3, BAIAP2, BARD1, BCOR, BICD1, BIRC2, BRAF, BSDC1, BSG, C15orf40, C1GALT1C1, C6orf120, CADM1, CALU, CAP2, CAPZA1, CAPZA2, CAPZB, CASZ1,
CAV1, CAV2, CBFA2T2, CBLB, CBX6, CCDC102A, CD151, CD59, CD63, CD81, CDAN1, CDC26, CDC42EP1, CDCA3, CDH13, CDH2, CDK16, CDK5RAP2, CDS2, CELSR1, CEP41, CHM, CHN1, CHP1, CHST12,
CHST14, CLIC4, CLINT1, CLIP1, CLN3, CLTA, CNPY4, CNRIP1, COL5A1, COL6A2, COL6A3, COX7A2, CPA4, CRIM1, CSPP1, CTIF, CTNNAL1, CTSA, CTSL, CTTNBP2NL, CUEDC1, CUL7, CUTA, CYBRD1, CYTH3,
DAGLB, DAPK3, DBI, DIP2C, DLG1, DMXL2, DNAJB5, DNAJC25, DNAJC5, DOCK1, DOCK7, DOP1B, DPY19L1, DSTN, DUSP11, DYNC2LI1, DYNLL1, DYNLT3, DYSF, EAPP, EBP, ECE1, EDIL3, EGFR, EHD2,
EIF5A2, EIF6, ELOVL1, EMC3, EMC9, EMD, EML1, EMP3, ENG, ENTPD6, EPB41L3, EPC1, EPG5, EPHA2, EPHB2, ERAP2, ERC1, ERCC6, ERG28, ERGIC2, ERLIN2, ESYT2, EVI5, EVI5L, EXD2,
EXOC6B, EXT2, FAAP100, FADS1, FADS2, FADS3, FAF2, FAM114A1, FAM120C, FBXL12, FBXL20, FCER1G, FCHO2, FCHSD1, FERRY3, FILIP1L, FITM2, FKBP9, FLCN, FLNA, FLNB, FMNL2, FMNL3, FNDC3B, FRA10AC1,
FRMD6, FTH1, FZD6, G6PC3, GABARAPL1, GALNT10, GAS2L1, GBA1, GBA2, GDI1, GGCX, GLIPR1, GNA11, GNA12, GNAI2, GNAO1, GNB2, GNG12, GNPDA1, GNPDA2, GPRC5A, GSTM3, GSTM4, GTF2IRD1, HABP4,
HACD3, HCFC2, HDAC8, HIGD2A, HLA-G, HM13, HMGCS1, HMOX1, HNRNPH2, HPS5, HRAS, HS1BP3, HSPB8, HYCC1, IER3IP1, IFITM3, IFT140, IFT172, IFT74, IFT81, IGFBP7, IGSF3, IL18R1, IL6ST, IQGAP1,
ITFG2, ITGA3, ITGA5, ITGB8, ITM2B, ITPR3, ITSN1, JAK1, JMJD7, KATNAL1, KCTD9, KDELR3, KDM6A, KIAA1586, KIFAP3, KPNA3, L1CAM, LAMB1, LAMB2, LAMC1, LAMP2, LANCL2, LARP6, LHFPL2, LIMA1,
LIMD1, LMTK2, LOXL2, LPIN1, LPIN2, LRP10, LSM4, LSS, LUZP1, LYST, LZTFL1, MAGI3, MAN2B2, MANSC1, MAP1B, MAPDA, MAPK1IP1L, MAPK8, MAVS, MBOAT2, ME3, MEA1, MED19, MELK, MEST,
MET, MGAT4B, MGRN1, MGST1, MICAL2, MICAL3, MICALL2, MMAB, MOB2, MOSPD1, MOSPD2, MPDZ, MSRB2, MTCL2, MTMR2, MVK, MVP, MXRA7, MYADM, MYL6, MYO1C, MYOF, NAP1L5, NAPB, NAT14,
NBEAL1, NCEH1, NDEL1, NDFIP1, NDRG3, NDUFA11, NDUFA5, NENF, NEO1, NEU1, NF2, NGRN, NHERF2, NHSL3, NME2P1, NME6, NME7, NOMO2, NPTN, NRP1, NT5DC3, NUTF2, OCIAD2, OCLN, OCRL,
OSBPL5, OTUD5, P2RX4, P3H2, P3H4, P4HA2, P4HTM, PALS1, PAM, PANK2, PANX1, PARP4, PATJ, PCGF5, PCMTD1, PCNX3, PDGFRB, PDHB, PDLIM1, PDLIM4, PDLIM7, PDXK, PEAK1, PGM5, PHAF1,
PHC2, PHF12, PHF21A, PHLDB2, PHYH, PIGG, PKD2, PKN2, PLAU, PLCB4, PLOD1, PLP2, PLXNA2, PMM1, PNPLA2, PNPLA8, POFUT1, POFUT2, PPIP5K1, PPM1H, PPP1R11, PPP1R37, PPP2R3A, PRDM10, PRDX5,
PRKAB2, PRKAG2, PRKCI, PRSS23, PRUNE2, PSD3, PSMF1, PSMG4, PTPN14, PTPRG, PTPRK, PTPRS, PTS, PTTG1IP, PXK, R3HCC1L, R3HDM4, RAB22A, RAB31, RALGPS2, RANBP6, RAP2A, RB1CC1, RBKS, RCN1,
REEP3, REEP4, REPS2, REST, RFXANK, RGL2, RHBDF2, RMDN2, RNF13, RNF149, RNF7, RPAP2, RPN2, RPS26, RPS27L, RPS28, RRAGA, RRAS, RSPRY1, RTN4, S100A10, SARAF, SARDH, SASH1, SBF2,
SCAP, SCARB2, SCD, SDC2, SDCBP, SDF4, SEC13, SEC14L2, SEMA3C, SENP2, SENP6, SEPTIN10, SEPTIN2, SERINC1, SERINC3, SERINC5, SERPINB6, SH3BP4, SIDT2, SLC12A9, SLC16A2, SLC23A2, SLC25A24, SLC30A7, SLC35A3,
SLC38A2, SLC38A9, SLC5A3, SLC61A1, SLC9A6, SLC9A8, SMAD3, SMPD1, SNRNP35, SNX12, SNX13, SNX14, SNX21, SNX33, SNX4, SNX7, SPG21, SPIRE1, SPNS1, SREBF2, SRGAP1, SSH1, ST7, STAM2, STARD13,
STARD3, STBD1, STEAP2, STEAP3, STK11, STK25, STRAP, STT3A, STXBP1, SUFU, SUN1, SYF2, SYNC, SYNJ1, SYNJ2, SYNM, SYNPO, TBC1D8, TBCEL, TDRD7, TENM3, THY1, TIMM10, TMCO4, TMED2,
TMEM120A, TMEM120B, TMEM123, TMEM14C, TMEM161B, TMEM168, TMEM184C, TMEM222, TMEM38B, TMEM51, TMEM59, TMEM87A, TMTC3, TMUB2, TNRC18, TNRC6C, TNS3, TPCN1, TPRG1L, TRAM2, TRIM14, TRIM16, TRIM47, TRIO, TRPM7,
TSPAN4, TTC13, TTC14, TTC21B, TUBA4A, TUFT1, TXN2, TXNDC15, TXNL1, UAP1L1, UBA3, UBE3B, UBXN2A, UCK1, UFM1, UGCG, URGCP, USP12, USP30, USP40, USP6NL, USP9X, VANGL1, VAPA, VCP,
VPS13D, VPS37C, VPS39, VPS41, VPS8, WASL, WDFY3, WDR20, WDR47, WDSUB1, WFS1, WNT5A, WWC2, WWC3, XPA, XYLT2, YIF1B, ZBTB2, ZDHHC6, ZER1, ZFTRAF1, ZFYVE21, ZHX3

Gene set: Brain GaMG BTO:0004860 GAMG R3
